# GOBP_G_PROTEIN_COUPLED_RECEPTOR_SIGNALING_PATHWAY_COUPLED_TO_CGMP_NUCLEOTIDE_SECOND_MESSENGER

Organism: Mus musculus
Source: MSigDB 2026.2.Mm, GO biological process

G protein-coupled receptor signaling pathway coupled to cGMP nucleotide second messenger

Members (5):
- Agtr2 (angiotensin II receptor, type 2)
- Fzd2 (frizzled class receptor 2)
- Gnat1 (G protein subunit alpha transducin 1)
- Gnat2 (G protein subunit alpha transducin 2)
- Nos2 (nitric oxide synthase 2, inducible)

Exact source: GO:0007199
